# electron-transferring-flavoprotein dehydrogenase activity

Organism: Pseudomonas aeruginosa PAO1
Source: Gene Ontology annotations
Aspect: molecular function
Evidence codes: IBA biological aspect of ancestor; IEA electronic annotation; ISS sequence or structural similarity

Catalysis of the reaction: a ubiquinone + reduced [electron-transfer flavoprotein] = a ubiquinol + H+ + oxidized [electron-transfer flavoprotein].

Genes annotated directly (1):
- PA2953 (electron transfer flavoprotein-ubiquinone oxidoreductase): enables, IEA; ISS; IBA

Identifier: GO:0004174
Parent terms: is a electron transfer activity; is a oxidoreductase activity, acting on the CH-NH group of donors, quinone or similar compound as acceptor
